GOBP_ENDODERM_DEVELOPMENT
Mus musculus, MSigDB 2026.2.Mm, GO biological process

endoderm development

Exact source: GO:0007492

Members (89):
- Angpt1 (angiopoietin 1)
- Angpt2 (angiopoietin 2)
- Angpt4 (angiopoietin 4)
- Ankrd17 (ankyrin repeat domain 17)
- Apela (apelin receptor early endogenous ligand)
- Arc (activity regulated cytoskeletal-associated protein)
- Bmp4 (bone morphogenetic protein 4)
- Bmpr1a (bone morphogenetic protein receptor, type 1A)
- Bptf (bromodomain PHD finger transcription factor)
- Brd3 (bromodomain containing 3)
- Cdc73 (cell division cycle 73, Paf1/RNA polymerase II complex component)
- Cers1 (ceramide synthase 1)
- Cfc1 (cryptic, EGF-CFC family member 1)
- Col11a1 (collagen, type XI, alpha 1)
- Col12a1 (collagen, type XII, alpha 1)
- Col4a2 (collagen, type IV, alpha 2)
- Col5a1 (collagen, type V, alpha 1)
- Col5a2 (collagen, type V, alpha 2)
- Col6a1 (collagen, type VI, alpha 1)
- Col8a1 (collagen, type VIII, alpha 1)
- Ctnnb1 (catenin beta 1)
- Ctr9 (CTR9 homolog, Paf1/RNA polymerase II complex component)
- Dab2 (disabled 2, mitogen-responsive phosphoprotein)
- Dkk1 (dickkopf WNT signaling pathway inhibitor 1)
- Dusp1 (dual specificity phosphatase 1)
- Dusp2 (dual specificity phosphatase 2)
- Dusp4 (dual specificity phosphatase 4)
- Dusp5 (dual specificity phosphatase 5)
- Eomes (eomesodermin)
- Ep300 (E1A binding protein p300)
- Epb41l5 (erythrocyte membrane protein band 4.1 like 5)
- Ext1 (exostosin glycosyltransferase 1)
- Fgf8 (fibroblast growth factor 8)
- Fn1 (fibronectin 1)
- Gata4 (GATA binding protein 4)
- Gata6 (GATA binding protein 6)
- Gdf3 (growth differentiation factor 3)
- Hdac1 (histone deacetylase 1)
- Hhex (hematopoietically expressed homeobox)
- Hmga2 (high mobility group AT-hook 2)
- Hnf1b (HNF1 homeobox B)
- Hsbp1 (heat shock factor binding protein 1)
- Inhba (inhibin beta-A)
- Itga5 (integrin alpha 5 (fibronectin receptor alpha))
- Itgav (integrin alpha V)
- Kif16b (kinesin family member 16B)
- Lama3 (laminin, alpha 3)
- Lamb1 (laminin B1)
- Lamb3 (laminin, beta 3)
- Leo1 (Leo1, Paf1/RNA polymerase II complex component)
- Lhx1 (LIM homeobox protein 1)
- Macroh2a1 (macroH2A.1 histone)
- Med12 (mediator complex subunit 12)
- Mesp1 (mesoderm posterior 1)
- Mixl1 (Mix paired-like homeobox)
- Mmp14 (matrix metallopeptidase 14 (membrane-inserted))
- Mmp15 (matrix metallopeptidase 15)
- Mmp2 (matrix metallopeptidase 2)
- Mmp8 (matrix metallopeptidase 8)
- Mmp9 (matrix metallopeptidase 9)
- Nanog (Nanog homeobox)
- Nckap1 (NCK-associated protein 1)
- Nkx2-1 (NK2 homeobox 1)
- Nkx2-5 (NK2 homeobox 5)
- Nodal (nodal growth differentiation factor)
- Nog (noggin)
- Notch1 (notch 1)
- Onecut1 (one cut domain, family member 1)
- Otx2 (orthodenticle homeobox 2)
- Paf1 (Paf1, RNA polymerase II complex component)
- Pax9 (paired box 9)
- Pelo (pelota mRNA surveillance and ribosome rescue factor)
- Pou5f1 (POU domain, class 5, transcription factor 1)
- Pthlh (parathyroid hormone-like peptide)
- Rtf1 (RTF1, Paf1/RNA polymerase II complex component)
- Setd2 (SET domain containing 2)
- Smad2 (SMAD family member 2)
- Smad3 (SMAD family member 3)
- Smad4 (SMAD family member 4)
- Smim43 (small integral membrane protein 43)
- Sox17 (SRY (sex determining region Y)-box 17)
- Sox2 (SRY (sex determining region Y)-box 2)
- Sox7 (SRY (sex determining region Y)-box 7)
- Tgfb1 (transforming growth factor, beta 1)
- Tnrc6a (trinucleotide repeat containing 6a)
- Tnrc6c (trinucleotide repeat containing 6c)
- Vtn (vitronectin)
- Wnt8a (WNT family member 8A)
- Zfp36l1 (zinc finger protein 36, C3H type-like 1)
